GO term: RNA polymerase complex
Species: Macaca mulatta
Database: Gene Ontology annotations
Description: Any complex that possesses RNA polymerase activity; generally comprises a catalytic subunit and one or more additional subunits.
Identifier: GO:0030880
Synonyms: multisubunit RNA polymerase
Parent terms: is a transferase complex, transferring phosphorus-containing groups; is a intracellular protein-containing complex
Child terms with annotated genes: DNA-directed RNA polymerase complex (91); RNA-directed RNA polymerase complex (2)
Aspect: cellular component
Evidence codes: IEA electronic annotation

Genes annotated directly (3):
- ASL (argininosuccinate lyase): part of, IEA
- CRCP (CGRP receptor component): part of, IEA
- POLR2D (RNA polymerase II subunit D): part of, IEA

Further genes annotated to more specific terms (91):
GTF2H5, POLR3H, POLA1, LEO1, TAF11, POLRMT, AK6, POLR2G, CTR9, TBPL1, POLR1G, POLR3K, TAF4B, CDK7, POLR3A, POLR3GL, SKIC8, TAF5L, ZNFX1, POLA2, POLR1A, TAF4, TAF6L, TERT, GTF2A2,
POLR3D, CCNH, PRIM1, GTF2H4, GTF2F2, GTF2B, POLR2J, POLR2C, GTF2E1, MNAT1, POLR3B, TAF6, TUFT1, MYZAP, POLR2E, CDC73, TADA3, POLR1C, POLR2I, RTF1, POLR1F, TAF12, A0A1D5Q9P6, GTF2A1, POLR2A,
TAF3, GTF2A1L, TAF9, TAF2, POLR2F, KAT2A, POLR3E, POLR1B, TAF10, TWNK, TAF8, ERCC3, ERCC2, POLR2L, POLR3C, GTF2H1, PEX2, TAF1, TAF5, GTF2H3, SUPT3H, TAF7L, F7HPQ7, TCEA1, TBP,
TAF13, TAF1L, TAF7, F7HPQ9, PAF1, POLR1E, GTF2H2, POLR3F, POLR2B, POLR3G, POLR2H, GTF2E2, A0A1D5RDF2, PRIM2, TAF9B, POLR1H
